# ZNF28 (zinc finger protein 28)

Organism: Homo sapiens
Source: ChEA3 tissue library, hematopoietic
Content: genes co-expressed with the factor in samples of this tissue

Co-expressed genes (300):
RPL7AP61, RPL27AP, LINC03043, SSX8P, GPATCH11P1, MTND2P38, ANKRD26P1, RP11-51L5.3, RPL6P27, MTND4P24, CABP1, LRRTM3, MTCYBP16, RP11-154D3.1, COX4I1P2, CD226, RP11-193F5.4, RP11-302B13.1, RP11-622A1.1, RP11-298C3.2, VWA5B2, RPL7P12, RP11-429P3.2, PRSS48, ERBB3,
MTCO3P22, RP11-703I16.3, MTND2P5, CLMB, CLIC1P1, AGGF1P1, EEF1GP1, SLC25A5P1, RILPL1, PSMD10P1, DGCR6, PPP1R37, TMEM236, ZNF184, EZH2P1, SERF1B, MTCYBP18, SLC22A9, AC110754.3, RP11-461G12.2, RP11-504P24.5, RALGAPA1P1, CTC-498M16.3, KCNJ10, ARPP21,
RP11-760D2.13, TNFRSF11B, MTCO2P12, RP5-827C21.1, MTND4P35, MTND5P11, MTND3P25, TLCD3B, RP11-352E6.2, WBP2NL, RPL24P8, C15orf40, ST8SIA1, HFE, TACC2, AC140076.1, COX6CP3, AL162151.3, THOC2, MTATP6P2, HS6ST3, CDAN1, RP11-389O22.4, XKR5, AC097523.3,
MINAR2, ATP5PDP3, RP11-265G8.3, NKAP, NEK8, NF1P10, GET4, BORCS8-MEF2B, RCHY1, MTCYBP4, LRTM1, LDLR, SLC24A2, CHST5, DPH1, FFAR2, RP11-846F4.6, AC006509.7, KB-1410C5.4, BTBD7, INSYN1, AC110926.4, SHH, PLEKHH2, FBXL18,
COA8, NUGGC, ZEB2P1, RP1-202I21.3, RP11-564H18.1, TSPY18P, TSPY19P, AC006335.10, RP11-507A3.1, INSIG2, SLC6A14, CYP3A137P, AC087499.8, CH17-184J24.5, FXYD6P3, RP11-627K11.5, RP11-483E23.12, RP11-536P16.11, RP11-529J17.5, RP11-17E15.1, IGHVII-62-1, AC005042.1, AC006499.9, AC007322.5, AC008622.1,
AC008641.1, AC011380.1, AC012363.1, AC016734.1, AC018902.1, AC022210.1, AC026449.1, AC055866.1, AC069499.1, AC073130.2, AC091304.1, AC098784.1, AC104581.1, AC105009.1, AC126407.1, AL049872.1, AL138751.1, AL158839.1, AL356135.1, AP001888.1, CR759815.1, CR847794.1, CT476828.15, CT476828.7, CT476828.8,
CTD-2031P19.4, GU182354.5, GU182358.3, HCG19P, IGHD1-1, IGHD1-14, IGHD1-20, IGHD1-26, IGHD1-7, IGHD1OR15-1A, IGHD1OR15-1B, IGHD2-21, IGHD4-11, IGHD4-17, IGHD4-23, IGHD4-4, IGHD4OR15-4A, IGHD4OR15-4B, IGHD5-12, IGHD5-18, IGHD5-24, IGHD5-5, IGHD5OR15-5A, IGHD5OR15-5B, IGHD6-13,
IGHD6-19, IGHD6-25, IGHD6-6, IGHD7-27, IGHV1OR16-2, IGHVIII-22-2, KRT18P53, NMTRS-TGA3-1, RP1-66C13.2, RP11-145M9.2, RP11-157B13.10, RP11-23E10.5, RP11-324E6.8, RP11-395E19.5, RP11-432M8.4, RP11-435I10.6, RP11-467N20.8, RP11-552E4.4, RP6-166C19.17, RP6-166C19.18, RP6-166C19.20, RP6-166C19.23, RPL41P5, TRBD1, TRDD1,
TRDD2, TRDD3, TSPY16P, USP9YP22, USP9YP24, WI2-1043J20.1, AC087651.1, TSPY21P, GS1-388B5.8, AC010154.2, AC063956.1, AC063956.2, CT47A6, CTD-2057D4.2, RP13-177J6.1, RP13-177J6.2, RP11-105L10.1, RP5-1193P9.2, RP1-37N7.7, TRAPPC2P9, ELOCP13, DUX4L12, GU182354.3, CTD-2579N5.4, RP11-42I10.3,
KRTAP9-11P, PRAMEF28P, RP11-160K17.1, AP000351.4, RP11-485B17.12, CH17-223I5.7, RP11-75A5.1, RP11-373F14.2, RP4-608O15.3, RP11-790L1.3, CTB-147N14.7, KRTAP5-14P, RP11-153F5.2, RP11-492L8.1, RP11-1236K1.11, AL135842.1, RP1-209B9.2, RP11-144A16.4, AC004386.3, KSR1P1, AC137527.2, RP11-568A7.1, REXO1L4P, CTB-133G6.1, RP6-166C19.12,
RP6-166C19.13, RP6-166C19.15, RP6-166C19.16, RP6-166C19.19, RP6-166C19.21, RPS27AP14, RP11-932O9.3, RP1-232L24.5, RP5-1014O16.9, SLC25A1P2, AC009947.2, ELOCP5, RP5-901A4.5, RP11-475F14.1, RP1-138A5.2, GU182353.5, RP11-167H9.1, PLA2G12AP2, WBP1LP5, RP11-657G5.2, GU182355.5, RP3-393B19.1, RP11-726G23.8, RP11-1437A8.7, RP11-23E10.7,
AGPAT5P1, ELOCP4, RP1-107N3.2, AC007557.5, CTD-2194M22.1, RP11-700E23.3, RP11-521D12.4, USP9YP8, GU182352.6, RP11-121C1.1, RP11-450H5.4, MTND4LP3, OR9G2P, MTCO3P46, MRPS17P3, RP11-468N14.8, OR5AQ1P, CTC-457E21.7, RP11-163O19.3, RP11-510N19.3, RP11-14J16.1, ELOCP17, AC007274.5, MTND1P1, TRIM60P10Y
